negative regulation of leukocyte cell-cell adhesion
Macaca mulatta, Gene Ontology annotations

Any process that stops, prevents or reduces the frequency, rate or extent of leukocyte cell-cell adhesion.

Identifier: GO:1903038
Synonyms: down regulation of leukocyte adhesion; down regulation of leukocyte cell adhesion; down regulation of leukocyte cell-cell adhesion; down-regulation of leukocyte adhesion; down-regulation of leukocyte cell adhesion; down-regulation of leukocyte cell-cell adhesion
Parent terms: is a negative regulation of cell-cell adhesion; is a regulation of leukocyte cell-cell adhesion
Regulates: negatively regulates leukocyte cell-cell adhesion
Child terms with annotated genes: negative regulation of T cell activation (82); negative regulation of leukocyte adhesion to vascular endothelial cell (4)
Aspect: biological process
Evidence codes: IEA electronic annotation

Genes annotated directly: involved in, IEA (5):
ADTRP, AKT1, MIA3, PPARA, WNK1

Further genes annotated to more specific terms (86):
- A0A1D5QGH4
- A0A5F8AGB5
- ANXA1 (annexin A1)
- ARG1 (arginase 1)
- ARG2 (arginase 2)
- ASCL2 (achaete-scute family bHLH transcription factor 2)
- BMP4 (bone morphogenetic protein 4)
- BTLA (B and T lymphocyte associated)
- CBFB (core-binding factor subunit beta)
- CBL (Cbl proto-oncogene)
- CBLB (Cbl proto-oncogene B)
- CCL21 (C-C motif chemokine ligand 21)
- CCL28 (C-C motif chemokine ligand 28)
- CD274 (CD274 molecule)
- CD300A (CD300a molecule)
- CD69 (CD69 molecule)
- CEBPB (CCAAT enhancer binding protein beta)
- CRTAM (cytotoxic and regulatory T cell molecule)
- CSK (C-terminal Src kinase)
- CTLA4 (cytotoxic T-lymphocyte associated protein 4)
- CTSG (cathepsin G)
- DAPL1 (death associated protein like 1)
- DLG5 (discs large MAGUK scaffold protein 5)
- drb1
- EMCN (endomucin)
- FGL1 (fibrinogen like 1)
- FOXJ1 (forkhead box J1)
- FOXP3 (forkhead box P3)
- FYN (FYN proto-oncogene, Src family tyrosine kinase)
- GLI3 (GLI family zinc finger 3)
- GLMN (glomulin, FKBP associated protein)
- GPNMB (glycoprotein nmb)
- HAVCR2 (hepatitis A virus cellular receptor 2)
- HFE (homeostatic iron regulator)
- IFNB1 (interferon beta 1)
- IFNL1 (interferon lambda 1)
- IHH (Indian hedgehog signaling molecule)
- IL2 (interleukin 2)
- IL4I1 (interleukin 4 induced 1)
- ILDR2 (immunoglobulin like domain containing receptor 2)
- IRF1 (interferon regulatory factor 1)
- KLF4 (KLF transcription factor 4)
- LAG3 (lymphocyte activating 3)
- LAPTM5 (lysosomal protein transmembrane 5)
- LAX1 (lymphocyte transmembrane adaptor 1)
- LGALS3 (galectin 3)
- LILRB1 (leukocyte immunoglobulin like receptor B1)
- LOC100427967 (galectin-9)
- LOC106993942 (galectin-9B)
- LOXL3 (lysyl oxidase like 3)
- MAMU-E (major histocompatibility complex, class I, E)
- MDK (midkine)
- PAG1 (phosphoprotein membrane anchor with glycosphingolipid microdomains 1)
- PDCD1 (programmed cell death 1)
- PDCD1LG2 (programmed cell death 1 ligand 2)
- PLA2G2A (phospholipase A2 group IIA)
- PLA2G2D (phospholipase A2 group IID)
- PLA2G2F (phospholipase A2 group IIF)
- PLA2G5 (phospholipase A2 group V)
- PRKAR1A (protein kinase cAMP-dependent type I regulatory subunit alpha)
- PRNP (prion protein)
- PTPN11 (protein tyrosine phosphatase non-receptor type 11)
- PTPN22 (protein tyrosine phosphatase non-receptor type 22)
- RC3H1 (ring finger and CCCH-type domains 1)
- RC3H2 (ring finger and CCCH-type domains 2)
- RUNX3 (RUNX family transcription factor 3)
- SDC4 (syndecan 4)
- SMAD7 (SMAD family member 7)
- SOCS1 (suppressor of cytokine signaling 1)
- SOCS5 (suppressor of cytokine signaling 5)
- STAT5A (signal transducer and activator of transcription 5A)
- TARM1 (T cell-interacting, activating receptor on myeloid cells 1)
- TBX21 (T-box transcription factor 21)
- TIGIT (T cell immunoreceptor with Ig and ITIM domains)
- TIPE2 (TNF alpha induced protein 8 like 2)
- TMEM131L (transmembrane 131 like)
- TNFRSF14 (TNF receptor superfamily member 14)
- TNFRSF21 (TNF receptor superfamily member 21)
- TWSG1 (twisted gastrulation BMP signaling modulator 1)
- UFL1 (UFM1 specific ligase 1)
- VSIG4 (V-set and immunoglobulin domain containing 4)
- VSIR (V-set immunoregulatory receptor)
- VTCN1 (V-set domain containing T cell activation inhibitor 1)
- ZBTB7B (zinc finger and BTB domain containing 7B)
- ZC3H12A (zinc finger CCCH-type containing 12A)
- ZC3H8 (zinc finger CCCH-type containing 8)
